# cell suspension culture

Organism: Homo sapiens
Source: Harmonizome dataset TISSUES Text-mining Tissue Protein Expression Evidence Scores
Set type: tissue
Association: protein-tissue associations from automated text-mining of biomedical literature
Measurement: association by text-mining

Particles floating in (not necessarily on) a liquid medium, or the mix of particles and liquid itself. (BRENDA Tissue and Enzyme Source Ontology, BTO_0000221)

Genes (169):
DECR1, AGPS, FDFT1, CYP20A1, DGAT1, ANKRD34B, PAPSS1, KIR2DL3, GDE1, STAG2, KIR2DL1, UBE2Q1, RHBDF1, HMGA1, HMGCR, PRODH, RAB24, GUSB, LY86, GPR88, SQLE, POR, PDIA4, ZNF346, DYNC2H1,
CAT, NAP1L2, PMVK, OPA3, SOD2, MIOX, HSP90B1, ATP5F1E, ADH1A, ITGA8, PCYT1B, TAT, ASL, PCK2, CSN1S1, GLUL, PCK1, CDKN3, IDH2, H3C13, H3C15, H3C14, MUC5B, ALDH18A1, KITLG,
LPCAT3, GGPS1, GSTA3, GSTA4, GSTA2, KLHL27, GSTA1, YJU2B, DHPS, ARAF, CXXC5, UPF1, CTLA4, CLMP, OGA, NDUFAB1, DDX47, KIF23, MGAM, HK1, LCN1, ATP5PF, CYP1A2, DPP8, IGHV3-30,
KIN, SYCP3, BOLL, P4HB, TFDP3, LOX, MRS2, SHKBP1, SETD1B, AMER1, SYCN, ATN1, FTL, COMT, DGAT2, TSKU, FTH1, MVK, H3-7, H3-3B, H3-3A, PCYT1A, CYP1A1, GSR, RNASEH2A,
ADH4, HPGDS, SLC35A2, ADH5, G6PD, GCDH, CA8, ASS1, UGP2, SERPINB8, UBR5, RAC3, ODC1, ATP2A1, ARG2, RAC1, LMAN1, PGD, PYCR1, TERF1, EXT1, CSF2, H2AC14, H2AC7, H2AC12,
RRM1, H2AJ, MACROH2A2, NMT1, H2AC17, H2AB1, H2AB2, H2AZ2, CALM3, CALM2, H2AC11, PTGDR, CALM1, FXYD1, GOT1, IL3, H2AC8, H2AC4, DDC, MDH2, NOL3, MDH1, KLK15, DHFR, MACROH2A1,
RB1, PDSS1, GLO1, GOT2, DNAH8, ACP3, ALPG, ALPL, MYC, ALPP, TMPRSS15, PGM1, H2BC26, H2BC18, H2BC9, H2BC5, VIL1, H2BC1, TGFBI
